Organism: Xenopus laevis
Source: Alliance of Genome Resources disease annotations
Evidence codes: IEA electronic annotation

Associated genes (2):
- gldn.L (gliomedin L homeolog): implicated via orthology, IEA based on GLDN (Hsa)
- gldn.S (gliomedin S homeolog): implicated via orthology, IEA based on GLDN (Hsa)

Disease: lethal congenital contracture syndrome 11
A lethal congenital contracture syndrome characterized by multiple flexion and extension joint contractures resulting from reduced or absent fetal movements that has material basis in homozygous or compound heterozygous mutation in the GLDN gene on chromosome 15q21.
Identifier: DOID:0061267
Synonyms: LCCS11; lethal congenital contracture arthrogryposis-11
Parent terms: is a lethal congenital contracture syndrome
